Organism: Homo sapiens
Source: Harmonizome dataset CCLE Cell Line Gene Mutation Profiles
Set type: cell line
Association: gene-cell line associations by mutation of gene in cell line
Measurement: gene mutation by hybrid capture sequencing

Genes (99):
AAK1, ADAM28, ADAMTS19, ADGRG4, AGAP2, AKAP12, AKAP9, ALPK2, ASPH, AURKC, BLM, BRAF, CDKL3, CEP43, CHL1, CLTCL1, CNTN6, COL14A1, CSMD3, CSNK1G3, CXCL12, DDR2, DDX10, DLL1, DST,
DYRK2, EDN1, EEF2K, EIF3A, EPHA6, ERG, ERN1, FANCD2, FLCN, FLI1, FLNB, FLT4, FN1, GATA2, GPHN, GRIA3, GSDME, GUCY2C, ID1, ILK, INHBA, KPNA5, LIFR, LMTK2, LRP1,
LTO1, MAF, MAML3, MAP3K1, MAP3K14, MAP3K4, MAPKAPK3, MAST1, MCM3AP-AS1, MECOM, MLLT3, MLLT6, MSH6, MYH1, NCAM1, NCOA3, NF1, NFIA, NFKBIA, NR1H2, OLIG2, PAX3, PDCD11, PDE4DIP, PDGFRA,
PGR, PHF3, PI4KA, PML, PPP1R3A, PRKD3, PRKDC, RAP1GDS1, RASGRF1, RB1, RECQL4, SHC1, SMURF2, SNRK, SORL1, TEC, TGFB2, TIE1, TLK1, TMEM123, TNFRSF8, TP53, TTN, TXK

Gene set: U266B1
disease: plasmacytoma; myeloma (Cell Line Ontology, CLO_0009458)
